GO term: epoxide metabolic process
Species: Homo sapiens
Database: Gene Ontology annotations
Description: The chemical reactions and pathways involving epoxides, compounds in which an oxygen atom is directly attached to two adjacent or non-adjacent carbon atoms of a carbon chain or ring system; thus cyclic ethers.
Identifier: GO:0097176
Synonyms: epoxide metabolism
Parent terms: is a metabolic process
Child terms with annotated genes: leukotriene A4 metabolic process (2)
Aspect: biological process
Evidence codes: IBA biological aspect of ancestor; IDA direct assay; IEA electronic annotation

Genes annotated directly (3):
- EPHX3 (epoxide hydrolase 3): involved in, IDA PMID:22798687
- EPHX2 (epoxide hydrolase 2): involved in, IDA PMID:21217101; IDA PMID:22798687; IEA
- EPHX1 (epoxide hydrolase 1): involved in, IDA PMID:22798687; IBA

Further genes annotated to more specific terms (2):
- ALOX12 (arachidonate 12-lipoxygenase, 12S type)
- ALOX5 (arachidonate 5-lipoxygenase)
